Regulator: NR5A1 (nuclear receptor subfamily 5 group A member 1)
Species: Homo sapiens
Database: RegNetwork

Targets (45):
AMH, AR, CCN3, CITED2, CTNNB1, CYP11A1, CYP11B1, CYP11B2, CYP17A1, CYP19A1, CYP2B6, EDF1, FSHR, GATA4, GTF2B, HSD3B1, HSD3B2, INSL3, JUN, LHB, MAPK1, MC2R, NCOA1, NFKB2, NFYA,
NR0B1, NRIP1, PBX1, PIAS1, PITX1, PNRC1, PNRC2, POU5F1, PROX1, SMARCD3, SOX2, SOX8, SOX9, SP1, SRY, STAR, STARD7, TBX19, TRERF1, ZNF653
